GOBP_TRANSCRIPTION_COUPLED_NUCLEOTIDE_EXCISION_REPAIR
Homo sapiens, MSigDB 2026.2.Hs, GO biological process

transcription-coupled nucleotide-excision repair

Exact source: GO:0006283

Members (12):
ERCC2, XAB2, ERCC5, USP7, ERCC6, ERCC3, RBX1, UVSSA, POLR2I, ERCC8, ELOF1, WHR1
